Organism: Mus musculus
Source: miEAA, miRWalk GO mature

microRNAs (8):
mmu-miR-136-5p mmu-miR-15a-5p mmu-miR-190a-5p mmu-miR-340-5p mmu-miR-34b-5p mmu-miR-362-5p mmu-miR-425-5p mmu-miR-449a-5p

microRNA set: GO0010800 positive regulation of peptidyl threonine phosphorylation
